microRNA set: axo-dendritic transport (GO:0008088)
Species: Homo sapiens
Database: miEAA, GO Annotations indirect mature

microRNAs (107):
hsa-let-7a-2-3p, hsa-let-7a-5p, hsa-let-7d-5p, hsa-let-7g-3p, hsa-miR-101-3p, hsa-miR-106a-5p, hsa-miR-106b-5p, hsa-miR-1229-5p, hsa-miR-1238-3p, hsa-miR-1260b, hsa-miR-1276, hsa-miR-1292-5p, hsa-miR-130a-3p, hsa-miR-132-3p, hsa-miR-144-3p, hsa-miR-1470, hsa-miR-15a-5p, hsa-miR-15b-5p, hsa-miR-16-5p, hsa-miR-17-5p, hsa-miR-190a-3p, hsa-miR-195-5p, hsa-miR-196a-5p, hsa-miR-197-5p, hsa-miR-20a-5p,
hsa-miR-21-5p, hsa-miR-2114-5p, hsa-miR-212-3p, hsa-miR-22-3p, hsa-miR-222-3p, hsa-miR-224-3p, hsa-miR-297, hsa-miR-298, hsa-miR-302b-5p, hsa-miR-302d-5p, hsa-miR-3120-3p, hsa-miR-3132, hsa-miR-3199, hsa-miR-328-3p, hsa-miR-3606-5p, hsa-miR-3620-3p, hsa-miR-3646, hsa-miR-365a-5p, hsa-miR-365b-5p, hsa-miR-3662, hsa-miR-3667-3p, hsa-miR-3672, hsa-miR-3688-3p, hsa-miR-3908, hsa-miR-3924,
hsa-miR-423-3p, hsa-miR-424-3p, hsa-miR-424-5p, hsa-miR-4311, hsa-miR-4471, hsa-miR-4484, hsa-miR-4495, hsa-miR-450a-1-3p, hsa-miR-455-3p, hsa-miR-4667-3p, hsa-miR-4698, hsa-miR-4709-3p, hsa-miR-4786-5p, hsa-miR-484, hsa-miR-490-5p, hsa-miR-497-5p, hsa-miR-500a-5p, hsa-miR-5011-5p, hsa-miR-5093, hsa-miR-520c-3p, hsa-miR-522-3p, hsa-miR-532-3p, hsa-miR-545-5p, hsa-miR-548a-3p, hsa-miR-548ad-3p,
hsa-miR-548ar-3p, hsa-miR-548az-3p, hsa-miR-548e-3p, hsa-miR-548f-3p, hsa-miR-551b-5p, hsa-miR-5582-3p, hsa-miR-5584-5p, hsa-miR-567, hsa-miR-5696, hsa-miR-574-5p, hsa-miR-579-3p, hsa-miR-583, hsa-miR-6073, hsa-miR-635, hsa-miR-6502-3p, hsa-miR-6504-3p, hsa-miR-664b-3p, hsa-miR-670-3p, hsa-miR-6734-3p, hsa-miR-6774-5p, hsa-miR-6780a-3p, hsa-miR-6818-5p, hsa-miR-6838-5p, hsa-miR-6864-3p, hsa-miR-6867-5p,
hsa-miR-6881-3p, hsa-miR-7111-3p, hsa-miR-7977, hsa-miR-8052, hsa-miR-8059, hsa-miR-892a, hsa-miR-944
